Relations of Homo sapiens CNNM3 in curated interaction databases, through Pathway Commons

CNNM3 interacts with ACTN2 (IntAct/BioGRID) [PMID 32296183]; ADRB2 (BioGRID) [PMID 23798571]; AGR2 (IntAct/BioGRID) [PMID 32296183]; AGR3 (IntAct/BioGRID) [PMID 32296183]; AKAP8L (IntAct/BioGRID) [PMID 32296183]; APOM (BioGRID) [PMID 33961781]; ARF6 (BioGRID) [PMID 34079125]; ARL14 (BioGRID) [PMID 35844135]; ARL15 (BioGRID) [PMID 33961781, 35844135]; ASIC1 (BioGRID) [PMID 33961781]; ASIC4 (BioGRID) [PMID 33961781]; BRICD5 (BioGRID) [PMID 33961781]; BTNL2 (BioGRID) [PMID 33961781]; C11orf52 (BioGRID) [PMID 34079125]; CALCOCO2 (IntAct/BioGRID) [PMID 32296183]; CANX (IntAct/BioGRID) [PMID 29568061, 35271311]; CARD10 (IntAct/BioGRID) [PMID 32296183]; CAV1 (BioGRID) [PMID 34079125]; CBY2 (IntAct/BioGRID) [PMID 25416956, 32296183]; CCDC8 (BioGRID) [PMID 24711643]; CCNDBP1 (IntAct/BioGRID) [PMID 25416956]; CCNF (BioGRID) [PMID 36114006]; CD160 (BioGRID) [PMID 33961781]; CDC42 (BioGRID) [PMID 31871319]; CFTR (IntAct) [PMID 36012204].
CNNM3 interacts with CLEC2D (BioGRID) [PMID 33961781]; CLEC4E (BioGRID) [PMID 34709727]; COG6 (IntAct/BioGRID) [PMID 32296183]; CST11 (BioGRID) [PMID 33961781]; CST9L (BioGRID) [PMID 33961781]; CTDSPL (IntAct/BioGRID) [PMID 27880917]; CYSRT1 (IntAct/BioGRID) [PMID 32296183]; DIRAS3 (BioGRID) [PMID 34079125]; DNAJC5 (BioGRID) [PMID 33957083]; DPP4 (BioGRID) [PMID 34709727]; EFEMP2 (IntAct/BioGRID) [PMID 32296183]; EFNA2 (BioGRID) [PMID 33961781]; EGFR (BioGRID) [PMID 35384245]; ELAVL1 (BioGRID) [PMID 19322201]; EPHA4 (IntAct/BioGRID) [PMID 35384245]; EPHA7 (IntAct/BioGRID) [PMID 35384245]; EXOSC8 (IntAct/BioGRID) [PMID 32296183]; FBXO6 (BioGRID) [PMID 22268729, 32409323]; FGFR4 (IntAct/BioGRID) [PMID 35384245]; FHL3 (IntAct/BioGRID) [PMID 21516116, 25416956, 32296183]; FHL5 (IntAct/BioGRID) [PMID 32296183]; FLOT1 (BioGRID) [PMID 34079125]; GJA1 (BioGRID) [PMID 34079125]; GML (BioGRID) [PMID 33961781]; GOLGA6L9 (IntAct/BioGRID) [PMID 32296183].
CNNM3 interacts with HLA-C (BioGRID) [PMID 33961781]; HLA-DPB1 (BioGRID) [PMID 33961781]; HLA-DQB1 (BioGRID) [PMID 33961781]; HLA-DRA (BioGRID) [PMID 33961781]; HNRNPK (IntAct/BioGRID/HPRD) [PMID 16189514, 32296183]; HOXA1 (IntAct/BioGRID) [PMID 32296183]; HRAS (IntAct/BioGRID) [PMID 30194290, 30442766, 30639242]; HSCB (IntAct/BioGRID) [PMID 28380382]; HSF2BP (IntAct/BioGRID) [PMID 32296183]; ILK (IntAct/BioGRID) [PMID 23455922, 32707033]; KCNJ2 (IntAct) [PMID 32541000]; KCNK3 (IntAct) [PMID 36012204]; KHDRBS2 (IntAct/BioGRID) [PMID 32296183]; KHDRBS3 (IntAct/BioGRID) [PMID 32296183]; KPRP (IntAct/BioGRID) [PMID 32296183]; KRAS (IntAct/BioGRID) [PMID 30194290, 30442766, 30639242, 34079125]; KRT31 (IntAct/BioGRID) [PMID 32296183]; KRT33B (IntAct/BioGRID) [PMID 32296183]; KRT40 (IntAct/BioGRID) [PMID 32296183]; KRTAP1-1 (IntAct/BioGRID) [PMID 32296183]; KRTAP1-3 (IntAct/BioGRID) [PMID 32296183]; KRTAP10-5 (IntAct/BioGRID) [PMID 25416956]; KRTAP10-7 (IntAct/BioGRID) [PMID 32296183]; KRTAP10-8 (IntAct/BioGRID) [PMID 25416956, 32296183]; KRTAP10-9 (IntAct/BioGRID) [PMID 25416956, 32296183].
CNNM3 interacts with KRTAP12-2 (IntAct/BioGRID) [PMID 32296183]; KRTAP12-3 (IntAct/BioGRID) [PMID 32296183]; KRTAP17-1 (IntAct/BioGRID) [PMID 32296183]; KRTAP2-3 (IntAct/BioGRID) [PMID 25416956]; KRTAP2-4 (BioGRID) [PMID 25416956]; KRTAP3-1 (IntAct/BioGRID) [PMID 32296183]; KRTAP3-2 (IntAct/BioGRID) [PMID 25416956, 32296183]; KRTAP4-12 (IntAct/BioGRID/HPRD) [PMID 16189514]; KRTAP5-9 (IntAct/BioGRID) [PMID 25416956, 32296183]; KRTAP6-3 (BioGRID) [PMID 32296183]; KRTAP9-2 (IntAct/BioGRID) [PMID 32296183]; KRTAP9-3 (IntAct/BioGRID) [PMID 32296183]; KRTAP9-8 (IntAct/BioGRID) [PMID 32296183]; LAMP1 (IntAct/BioGRID) [PMID 29568061, 34079125]; LAMTOR1 (BioGRID) [PMID 34079125]; LCN6 (BioGRID) [PMID 33961781]; LMBR1L (BioGRID) [PMID 31073040]; LY86 (BioGRID) [PMID 33961781]; LYN (BioGRID) [PMID 34079125]; LZTS2 (IntAct/BioGRID) [PMID 25416956]; MARCKS (BioGRID) [PMID 34079125]; MDFI (IntAct/BioGRID/HPRD) [PMID 16189514, 19060904, 32296183]; MID2 (IntAct/BioGRID) [PMID 32296183]; MTUS2 (IntAct/BioGRID) [PMID 32296183]; NBPF19 (BioGRID) [PMID 32296183].
CNNM3 interacts with NOTCH2NLA (BioGRID) [PMID 32296183]; NOTCH2NLC (IntAct) [PMID 32296183]; NRAS (IntAct/BioGRID) [PMID 30194290, 30442766]; NTRK1 (IntAct/BioGRID) [PMID 35384245]; NTRK2 (IntAct/BioGRID) [PMID 35384245]; NTRK3 (IntAct/BioGRID) [PMID 35384245]; OCLN (BioGRID) [PMID 34079125]; OTULINL (BioGRID) [PMID 31056421]; P4HB (IntAct/BioGRID) [PMID 32296183]; PCDHB3 (BioGRID) [PMID 33961781]; PLEKHA4 (BioGRID) [PMID 31091453]; PM20D2 (IntAct/BioGRID) [PMID 32296183]; PNMA1 (IntAct/BioGRID) [PMID 25416956]; PNMA2 (IntAct/BioGRID) [PMID 32296183]; PNMA3 (IntAct/BioGRID) [PMID 32296183]; POMK (IntAct/BioGRID) [PMID 32707033]; PTCH1 (BioGRID) [PMID 33961781]; PTP4A1 (IntAct/BioGRID) [PMID 24632616, 27432908, 27880917, 28330616, 33961781]; PTP4A2 (IntAct/BioGRID) [PMID 17353931, 24632616, 27432908, 28330616, 28675297, 33961781]; PTP4A3 (IntAct/BioGRID) [PMID 17353931, 24632616]; RAB11A (BioGRID) [PMID 34079125]; RAB2A (BioGRID) [PMID 34079125]; RAB35 (BioGRID) [PMID 34079125]; RAC1 (BioGRID) [PMID 31871319]; RAC2 (BioGRID) [PMID 31871319].
CNNM3 interacts with RAC3 (BioGRID) [PMID 31871319]; RBMX (IntAct/BioGRID) [PMID 32296183]; RBMY1F (IntAct/BioGRID) [PMID 32296183]; RBMY1J (IntAct/BioGRID) [PMID 32296183]; RBPMS (IntAct/BioGRID/HPRD) [PMID 16189514, 32296183]; RELA (BioGRID) [PMID 21988832]; RHOA (BioGRID) [PMID 31871319]; RHOB (BioGRID) [PMID 31871319, 34079125]; RHOC (BioGRID) [PMID 31871319]; RHOD (BioGRID) [PMID 31871319]; RHOF (BioGRID) [PMID 31871319]; RHOG (BioGRID) [PMID 31871319]; RHOH (BioGRID) [PMID 31871319]; RHOJ (BioGRID) [PMID 31871319]; RHOQ (BioGRID) [PMID 31871319]; RHOU (BioGRID) [PMID 31871319]; RND2 (BioGRID) [PMID 31871319]; RND3 (BioGRID) [PMID 31871319]; RYK (BioGRID) [PMID 21875946]; SFTPC (BioGRID) [PMID 33961781]; SLC22A9 (BioGRID) [PMID 33961781]; SRSF3 (IntAct/BioGRID) [PMID 32296183]; SSC4D (BioGRID) [PMID 32296183]; SSR1 (BioGRID) [PMID 34079125]; STING1 (IntAct/BioGRID) [PMID 21903422].
CNNM3 interacts with STK32C (IntAct/BioGRID) [PMID 32707033]; STX4 (BioGRID) [PMID 34079125]; STX7 (BioGRID) [PMID 34079125]; TGM1 (IntAct/BioGRID) [PMID 32296183]; TGOLN2 (BioGRID) [PMID 35696571]; TMEM17 (IntAct/BioGRID) [PMID 26638075]; TMPRSS11B (BioGRID) [PMID 34709727]; TMPRSS2 (BioGRID) [PMID 34709727]; TMPRSS4 (BioGRID) [PMID 34709727]; TMT1A (BioGRID) [PMID 34079125]; TNFSF8 (BioGRID) [PMID 33961781]; TNS2 (IntAct/BioGRID) [PMID 32296183]; TRIM25 (BioGRID) [PMID 29117863]; TRIM27 (IntAct/BioGRID) [PMID 32296183]; TSPAN17 (BioGRID) [PMID 33961781]; TSPAN18 (BioGRID) [PMID 33961781]; TSPAN8 (BioGRID) [PMID 33961781]; UBE2G2 (IntAct/BioGRID) [PMID 21988832]; UBQLN2 (IntAct/BioGRID) [PMID 32296183]; USHBP1 (IntAct/BioGRID) [PMID 25416956, 32296183]; VWC2 (IntAct/BioGRID) [PMID 32296183]; WWOX (IntAct/BioGRID) [PMID 32296183]; ZNF330 (IntAct/BioGRID) [PMID 32296183]; ZRANB1 (IntAct/BioGRID) [PMID 32296183].